Lipocalin/cytosolic fatty-acid binding domain
Homo sapiens, Enrichr library InterPro Domains 2019

Set type: genes whose proteins contain a domain or belong to a family
Resource: https://www.ebi.ac.uk/interpro/

Genes (34):
OBP2B, LCN8, LCN12, RBP1, RBP5, RBP7, CRABP1, ORM1, FABP9, FABP5, FABP5P3, APOD, LCN1P1, C8G, LCNL1, FABP3, RBP2, LCN6, FABP12, OBP2A, PAEP, LCN2, RBP4, AMBP, FABP2,
LCN9, ORM2, FABP4, LCN1, PTGDS, LCN15, CRABP2, FABP7, PMP2
